# Macular edema

Organism: Homo sapiens
Source: Human Phenotype Ontology gene annotations

Thickening of the retina that takes place due to accumulation of extracellular fluid in the macula as a nonspecific response to blood-retinal barrier breakdown. It can either have a cystoid aspect in the fovea, or a more diffuse aspect.

Genes with this phenotype in their diseases (18):
- CCND1 (cyclin D1): Von Hippel-Lindau disease (ORPHA:892, occasional)
- CHM (CHM Rab escort protein): Choroideremia (ORPHA:180, occasional)
- CLN3 (CLN3 lysosomal/endosomal transmembrane protein, battenin): retinitis pigmentosa 101 (OMIM:621548, 4/10)
- CTNNB1 (catenin beta 1): Familial exudative vitreoretinopathy (ORPHA:891, occasional)
- FSD1L (fibronectin type III and SPRY domain containing 1 like): Retinitis pigmentosa 109 (OMIM:621656, 2/6)
- FZD4 (frizzled class receptor 4): Familial exudative vitreoretinopathy (ORPHA:891, occasional)
- LRP5 (LDL receptor related protein 5): Familial exudative vitreoretinopathy (ORPHA:891, occasional)
- NDP (norrin cystine knot growth factor NDP): Familial exudative vitreoretinopathy (ORPHA:891, occasional)
- NR2E3 (nuclear receptor subfamily 2 group E member 3): enhanced S-cone syndrome (OMIM:268100)
- NRL (neural retina leucine zipper): retinitis pigmentosa 27 (OMIM:613750, occasional)
- PRPF31 (pre-mRNA processing factor 31): retinitis pigmentosa 11 (OMIM:600138, 4/6)
- RP9 (RP9 pre-mRNA splicing factor): retinitis pigmentosa 9 (OMIM:180104, occasional)
- TMEM216 (transmembrane protein 216): retinitis pigmentosa 98 (OMIM:620996, 4/4)
- TREX1 (three prime repair exonuclease 1): Retinal vasculopathy with cerebral leukoencephalopathy and systemic manifestations (ORPHA:247691, occasional); retinal vasculopathy with cerebral leukoencephalopathy and systemic manifestations (OMIM:192315)
- TRNT1 (tRNA nucleotidyl transferase 1): retinitis pigmentosa and erythrocytic microcytosis (OMIM:616959, 2/3)
- TSPAN12 (tetraspanin 12): Familial exudative vitreoretinopathy (ORPHA:891, occasional)
- VHL (von Hippel-Lindau tumor suppressor): Von Hippel-Lindau disease (ORPHA:892, occasional)
- ZNF408 (zinc finger protein 408): Familial exudative vitreoretinopathy (ORPHA:891, occasional)

Genes in whose patients this phenotype was looked for and not seen (1):
- TBC1D32 (TBC1 domain family member 32): retinitis pigmentosa 100 (OMIM:621280, 0/4)

Further genes annotated to more specific terms (95):
ABCA4, AGBL5, AHI1, AHR, ARHGEF18, ARL2BP, ARL3, ARL6, BBS1, BBS2, BEST1, CA4, CC2D2A, CDHR1, CERKL, CFAP20, CFAP418, CLRN1, CNGA1, CNGB1, COQ8B, CRB1, CRX, CYP4V2, DHDDS,
DHX38, EYS, FAM161A, FDXR, FSCN2, GUCA1B, HGSNAT, HKDC1, HLA-A, IDH3A, IDH3B, IFT140, IFT172, IFT43, IFT88, IMPDH1, IMPG1, IMPG2, KIAA1549, KIZ, KLHL7, LRAT, MAK, MERTK, NEK2,
NOD2, OFD1, PCARE, PDE6A, PDE6B, PDE6G, POMGNT1, PRCD, PROM1, PRPF3, PRPF4, PRPF6, PRPF8, PRPH2, RBP3, RDH12, RDH5, REEP6, RGR, RHO, RLBP1, RNU4-2, RNU6-1, RNU6-2, RNU6-8,
RNU6-9, ROM1, RP1, RP1L1, RP2, RPE65, RPGR, SAG, SAXO6, SCAPER, SEMA4A, SLC7A14, SNRNP200, SPATA7, TOPORS, TTC8, TUB, TULP1, USH2A, ZNF513

Identifier: HP:0040049
Synonyms: Macular oedema
Parent terms: is a Macular thickening; is a Retinal edema
Child terms with annotated genes: Cystoid macular edema (103)
